GO term: ABC-type transporter activity
Species: Xenopus laevis
Database: Gene Ontology annotations
Description: Primary active transporter characterized by two nucleotide-binding domains and two transmembrane domains. Uses the energy generated from ATP hydrolysis to drive the transport of a substance across a membrane.
Identifier: GO:0140359
Synonyms: ABC transporter; ABC-type efflux permease activity; ABC-type efflux porter activity; ABC-type transmembrane transporter activity; ABC-type uptake permease activity; ATP binding cassette transporter
Parent terms: is a ATPase-coupled transmembrane transporter activity
Child terms with annotated genes: ABC-type xenobiotic transporter activity (9); ABC-type oligopeptide transporter activity (1); ABC-type glutathione S-conjugate transporter activity (6); ABC-type heme transporter activity (1); ABC-type peptide transporter activity (2)
Aspect: molecular function
Evidence codes: IEA electronic annotation

Genes annotated directly: enables, IEA (36):
abca1.S, abca12.S, abca2.L, abca3.L, abca3.S, abca4.L, abca5.L, abca5.S, abca8.L, abcb1.L, abcb11.2.S, abcb6.L, abcb7.L, abcb8.L, abcb9.L, abcc1.L, abcc10.L, abcc13.L, abcc2.L, abcc3.L, abcc4.L, abcc5.L, abcc6.L, abcd1.L, abcd1.S,
abcd2.L, abcd2.S, abcd3.S, abcg1.L, abcg2.L, abcg2.S, cftr.L, cftr.S, sat2.L, tap1.L, tap2.L

Further genes annotated to more specific terms (2):
ralbp1.L, ralbp1.S
